GO term: type IV pilus assembly
Species: Pseudomonas aeruginosa PAO1
Database: Gene Ontology annotations
Description: The assembly from its constituent parts of a type IV pilus.
Identifier: GO:0043683
Synonyms: type IV fimbria assembly; type IV fimbria biogenesis; type IV fimbriae assembly; type IV fimbriae biogenesis; type IV fimbrial assembly; type IV fimbrial biogenesis
Parent terms: is a pilus assembly
Aspect: biological process
Evidence codes: IBA biological aspect of ancestor; IDA direct assay; IEA electronic annotation; IMP mutant phenotype

Genes annotated directly (13):
- fimT (type 4 fimbrial biogenesis protein FimT): involved in, IDA PMID:8682785
- fimU (type 4 fimbrial biogenesis protein FimU): involved in, IMP PMID:8682785
- pilB (type 4 fimbrial biogenesis protein PilB): involved in, IDA PMID:1671384
- pilD (type 4 prepilin peptidase PilD): involved in, IMP PMID:1671384
- pilE (type 4 fimbrial biogenesis protein PilE): involved in, IMP PMID:7854130; IEA
- pilF (type 4 fimbrial biogenesis protein PilF): involved in, IDA PMID:18776008; IMP PMID:23547883; IMP PMID:8973346
- pilM (type 4 fimbrial biogenesis protein PilM): involved in, IMP PMID:19857645; IMP PMID:7565110
- pilN (type 4 fimbrial biogenesis protein PilN): involved in, IMP PMID:19857645; IMP PMID:7565110; IBA
- pilO (type 4 fimbrial biogenesis protein PilO): involved in, IMP PMID:19857645; IMP PMID:22053789; IMP PMID:23457250; IMP PMID:7565110; 1 more
- pilP (type 4 fimbrial biogenesis protein PilP): involved in, IMP PMID:19857645; IMP PMID:22053789; IMP PMID:23457250; IMP PMID:7565110
- pilQ (type 4 fimbrial biogenesis outer membrane protein PilQ): involved in, IMP PMID:7901733
- pilV (type 4 fimbrial biogenesis protein PilV): involved in, IMP PMID:7565109
- pilW (type 4 fimbrial biogenesis protein PilW): involved in, IMP PMID:8899718
